Organism: Candidozyma auris
Source: Gene Ontology annotations
Aspect: molecular function
Evidence codes: IEA electronic annotation

Genes annotated directly (2):
- CJI97_000180: enables, IEA
- CJI97_001090: enables, IEA

GO term: sterol binding
Binding to a sterol, a steroid containing a hydroxy group in the 3 position, closely related to cholestan-3-ol.
Identifier: GO:0032934
Parent terms: is a steroid binding
